Gene set: PMC6935755 F2
Species: Homo sapiens
Database: Enrichr library PFOCR Pathways 2023
Study: PMC6935755
Set type: genes read from a pathway figure of a published paper
Resource: https://pfocr.wikipathways.org/

Genes (52):
AKT1, AKT1S1, ARAF, ATG13, ATP6V1A, ATP6V1B1, ATP6V1B2, ATP6V1C1, ATP6V1C2, ATP6V1D, ATP6V1E1, ATP6V1E2, ATP6V1F, ATP6V1G1, ATP6V1G3, ATP6V1H, BIRC5, BRAF, CASP9, EIF4E, EIF4EBP1, IRS1, LAMTOR1, LAMTOR2, LAMTOR3,
LAMTOR4, LAMTOR5, MAP2K1, MAP2K2, MAPK1, MAPK3, MLST8, MTOR, PRKAA1, PRKAB1, PRKAB2, PRKAG1, PRKAG2, PRKAG3, RAF1, RB1CC1, RHEB, RPS6KB1, RPTOR, RRAGA, RRAGC, SLC38A9, TSC1, TSC2, ULK1,
WDR83, YWHAB
